protein glycosylation (GO:0006486)
Rattus norvegicus, miEAA, GO Annotations indirect mature

microRNAs (1):
- rno-miR-17-5p
